superficial stratum of r10Ve
Mus musculus (genes given as human orthologs), Harmonizome dataset Allen Brain Atlas Adult Mouse Brain Tissue Gene Expression Profiles

Set type: tissue
Association: gene-tissue associations by differential expression of gene across tissues
Measurement: gene expression by in situ hybridization

High expression (1160):
ZNF251, TASL, TBX6, HIF1A, ZFX, KLHL25, VSIG10L, GPER1, MIP, VSX2, MAD1L1, TMEM43, PLIN2, XKR5, MOV10L1, SMIM23, CEP68, TM2D1, UAP1, LRRC34, KRT35, IDO1, MPP1, LRRC8E, ZFHX4,
LEPROT, PAX4, ZFTRAF1, VAT1, STX2, NUDT18, TRIM26, CCDC178, MVD, G6PC3, FAAP20, TYW3, UBXN7, ZNF846, ACP1, AVIL, ABCC8, HDHD3, PARN, EVX1, C18orf32, KLHL34, SCOC, UQCRFS1, TXN,
RHBDF1, IFT74, BHMT2, CPN2, CHRNB1, AGTPBP1, ASAH1, GLT1D1, MSMO1, DDX20, GCC1, ANKRD61, GPSM3, KIRREL2, ZNF827, EMD, RPL4, LOC728392, PDE3B, ADSS2, SLC7A1, ATP9B, USP7, LMX1A, VRTN,
MPND, CTDP1, SNX32, PREPL, LOC100132146, DYTN, RAB7B, TXNL4B, WFIKKN1, AZIN2, MGRN1, MAPK3, AHDC1, DMAC2L, HOXB5, NUP98, CHCHD4, ACAT1, CCL11, SLC27A2, ZNF750, IKZF2, TSC1, NDRG2, SLC35A5,
ELF4, POGLUT1, ATG16L1, ABHD8, ZNRF4, PKD1L2, FZR1, C1GALT1C1, UBA1, ARFGEF2, FASTKD2, CENPP, ASB2, COLGALT2, PAIP2, TRPV1, PSEN1, GHR, ZNF48, ANKRD6, PTOV1, CDC5L, RLIG1, PSMD1, KLKB1,
IZUMO1R, USP22, RDH10, GRB14, PCSK4, GREM2, HAUS1, SPATA3, P4HTM, IPO8, TSC22D2, PGD, APCS, TYR, KDM2A, TM4SF4, FBXO7, ATP9A, PSMF1, UBFD1, HMX3, TSHB, LAX1, SPTA1, ETV3,
PMPCA, DNAAF9, IL12RB1, LRRC8C, EIF1B, ZNF786, MAFG, RGN, IQCH, IHO1, FIMP1, CNGB3, DDX49, PRPH2, RHCG, HYPK, B4GALNT2, PLAA, FAM174A, KLHDC2, GAB2, REM1, SSR2, GEMIN5, TMIE,
BIVM, IFT46, VEGFB, C1orf52, MGAM, MGAT4A, NDUFA8, AP2A2, IL15RA, SLC5A7, CHAT, A4GALT, DRAXIN, CELSR1, ABCC9, PFN1, CIMAP1A, LRRC14B, CD3E, TMED5, AP2A1, MYRFL, KAT5, TBX21, USP29,
CYB5R1, BMP2, HPS6, EP300, NUS1, SRARP, UBE2Z, CRLS1, C1orf174, TMEM114, INTU, UPF3A, LYPD4, ZNF513, NEURL4, BRCC3, DSC2, ATP1B4, SCG3, CLEC1A, SLC6A16, ADD2, HOXC6, E2F3, ADAM7,
IGFBP3, MGAT2, FUT4, LRRIQ4, CLASP2, AIF1, PIK3AP1, NUP133, TCF25, CERS5, CRK, SEH1L, TIMM8B, BANF2, FECH, HYAL2, IFT54, KLHL14, MAN1B1, UGT2B10, SRP54, RBM14, TXLNA, ZNF382, POU2AF2,
CEP164, HEXA, TXNRD3, CMIP, AHCTF1, SCGN, FGF20, NTRK3, SLC18A3, CDC42BPB, SLC39A9, FAM170A, PLEKHM1, MORN4, TAGLN2, PPT1, ITGA10, ZDHHC2, SYF2, RBIS, PTPRS, RHOA, ZNF773, RASGRP3, LRP1B,
ST8SIA4, MIER3, AIFM2, USP5, ATG16L2, RPL30, CCDC154, IFT140, CD80, ATP2C2, PRPF3, FADS3, SLC39A11, TOR1AIP1, VPS72, DSTN, MCTS1, LIG1, GPRIN2, HOXC4, ZNF688, MFSD12, MYF5, PEX11B, TRAPPC11,
PUS7, DRAP1, ZNF235, DDX46, XPO5, FAIM, ALKBH2, C20orf141, SLC71A1, OR4D5, MAGEE2, USP30, C5AR1, ATG4B, HELT, SESN2, PANX1, SH3RF3, RIC8A, UTP14C, ZBTB4, GPATCH2L, SPEN, CBFB, COA8,
TCEA3, PXYLP1, ZFP30, RUFY2, SNRNP40, DERL3, P2RX2, OR10C1, TBX10, AGBL1, TYK2, DYNLT3, TAFA4, IPMK, F11R, COPRS, LASP1, ABCA9, SOX13, ALX1, PTDSS1, KAT8, EIF3D, SLC23A3, SERAC1,
SLC12A7, CDKN2D, BORCS8, TAGLN3, BMPR1B, TCEANC2, TULP3, GALNT15, CAPRIN2, PPP1R16A, RBFA, ZNF628, SNRPD3, NPVF, BACH2, GPRASP1, HDDC3, ZSCAN26, SEMA6D, NSDHL, LRRC15, MSH6, SPCS2, NFATC2IP, ACACA,
CYP2S1, LOC101928991, LCMT2, DNMT3B, KLHL18, MARCHF10, URGCP, COG7, ZNHIT6, HSF4, CCAR1, RAD50, MDGA1, WT1, SCRN3, PRDM10, SLIT2, RACK1, BEAN1, CEP170, NRF1, TTC34, NDUFAF1, PLCB2, SNX3,
SELENOI, CPSF2, TLE6, SLC6A15, CLCA4, EXOC5, FBXW2, HUS1B, IRAK4, USP49, CHM, ZC3HAV1L, UBAP2, RPGRIP1L, KCP, ZNF516, HCRTR2, LINGO4, IFT52, NUDT11, TCFL5, C1orf53, ZNF3, EEF1AKMT1, TPPP3,
PIK3C3, GFRAL, FAM217A, DHX29, PHGDH, ALDOA, SPO11, WDR70, KRT28, HYLS1, TSSK4, SYNC, BECN1, HIGD1B, RPS16, GSTM2, OR52H1, SUPT16H, SALL3, YTHDF1, DBH, RYR3, ITFG1, TEX26, TRAF3,
TMC7, ARMCX5, COL4A2, TSPAN31, CAMTA1, MED18, HTR5A, SLCO2A1, PSMD13, ADGRG4, UCKL1, OLIG3, ZFTA, ANGPTL2, HOXB4, DCUN1D4, NACC1, DEGS1, PASK, CHRNA3, SLC25A10, GIMAP8, CACUL1, KNL1, NAA50,
HOXA4, YWHAG, RNF168, OR10J5, IFT81, MTRF1L, ZNF208, EIF4EBP3, MUM1, TGIF2LX, ELP3, DUSP23, BEST1, NUCB1, XPNPEP2, TAAR9, DCAF11, KIF3A, HOXA2, FBXO11, TMEM35A, STAT3, ZNF704, APOL6, TMED3,
UBA7, ZC3H12C, BCHE, SAT2, KAZALD1, DHRS1, VPS35L, SLURP1, FUBP3, LRRC19, USP33, LRRC63, LRP3, PRPSAP2, LIN52, NOP10, WDFY2, ELF3, ACHE, DNAJA3, MRPS6, GSTO1, CCER1, ZNF91, MAPK14,
DHDDS, RCN2, AICDA, HSPA12B, DPYSL3, GNAI3, C11orf58, DRC10, WWC2, CYTIP, SLC34A1, BAG4, RPL6, CLTC, BLOC1S4, OSTC, VSIG1, TAFAZZIN, RNF20, PINX1, VCP, ZNF438, CCDC87, MRPL22, PIK3C2G,
COL19A1, NINJ1, ATP13A2, TMEM192, UCK1, MYOT, MBD4, CCL17, BPIFA3, PHF2, RCAN3, AURKA, MRPL19, LRCH2, GALNT14, FARSB, PDCD1LG2, SLC7A11, TUBGCP4, POP7, PHEX, WDR81, GAB1, DNAJA1, GLOD4,
ACSL3, IL21, LTN1, SAXO1, AGTR2, CNTN4, DNAJC25, BMPR2, GCNT2, NSUN6, NIPAL4, SYT8, DENND3, TAS2R38, HSPB1, ATF6, SMCO1, METTL26, ALOX5, NDUFB4, DYNC1I1, MAPRE3, SST, MPHOSPH8, COL27A1,
ZBTB7C, BARX1, LRRC58, DUT, MAP4K4, KPNB1, PADI1, SHOC2, GALC, UGT1A6, GREB1L, HELZ, KMT5A, RDH16, APOE, ARID5B, CIB4, MAFK, TAF13, F11, BPNT2, ABCC5, CATSPER1, CACNA2D4, CYB561D1,
CLIC5, SPATA20, UTP14A, DNAJC27, PRDM14, CDK10, GPX5, WIF1, NPFFR2, CCDC43, GIPR, TTC21B, CST3, DTNA, SCTR, WFDC8, MYPOP, BRSK1, CST5, GNS, LY6G5C, MYB, WDR89, SH2D4A, RGS17,
CAMKMT, PTPN20, HOXD8, MKKS, MLLT11, NUPR2, FAN1, NAXE, TRIM14, DHPS, LMOD3, TIE1, MUL1, SUPT3H, SLC9A6, RRP15, RRAS, CUL4B, KCNJ14, FOXI2, G6PD, RPUSD4, BTG4, ATF5, PHOX2B,
GRIP2, MEIS3, AGR2, PNPT1, SERPINA3, FBXO28, PCYOX1, TROAP, MISO1, CYP4A11, FIGNL1, SKP2, WWOX, MAP4K5, LARP1, PSMD11, CTNNBIP1, MFSD2B, RAB5B, SURF1, HMGA1, ZMYM3, KCTD5, DENND1B, ZNF503,
FAM181B, STAP1, GPI, EVL, HK2, DCAF4, RALGAPB, LIMK1, SLC24A4, KIF26A, COL5A3, GATAD1, CFAP36, EBAG9, HPRT1, ARHGAP42, GTPBP4, COPS6, KCNA5, TP53I13, TGM5, INTS15, FAM170B, GIMAP4, HMGB4,
PSMC6, EBF1, GNAZ, VPS41, SMAD1, TMEM250, INTS11, TMC4, SMAD2, ADORA3, NUP153, RAB34, NFATC4, KARS1, SEPHS1, INO80D, BCAN, PTP4A2, CCDC38, UNC93A, CFAP251, UBE2E2, TBK1, SAMD4A, RIN3,
DBNL, UBE2U, NDST2, PTK7, TMPRSS11F, YWHAZ, EXOG, TPD52L2, MLXIP, TAF11, FEM1B, CCDC102A, GPR22, ITFG2, PM20D2, SNRPA1, SNCAIP, FADS1, PHAX, RBM19, TUBB1, NAPB, TMPRSS15, PALB2, DCDC1,
NT5E, CST7, CCDC159, CEACAM1, ATP6V1F, SIN3A, RTL8C, MTHFD2L, AFF1, TAS2R4, DNAJC9, COG5, MDC1, ACOT9, LSS, GATA1, PSME2, EIF2S2, NMRAL1, RPN1, SAFB, SAMHD1, CASP8AP2, TMEM220, RANBP17,
ZBTB41, XRN1, EBF2, TAF12, FHL5, TFE3, ERMARD, ADCYAP1, SMTNL2, RAB28, HAPLN1, PLD5, CETN2, POU5F1, ZAN, PATL2, SLC35D1, BMX, SPOPL, FARSA, RNF6, CLDND1, TAMM41, CPT1A, SLC13A4,
OAT, ZNF639, AKT1S1, HYKK, TAAR2, PTPN9, CXCL3, MPZ, CAPN3, RWDD3, ANKS6, DPY30, OR7C1, JKAMP, ARAP1, KIAA2013, TMF1, WDR35, LRRN4CL, LIN9, ASTL, NFKB1, MAST4, GYG1, ZMYND8,
PLA2G4D, CANT1, BATF2, OLFM4, DYRK1B, SLC6A13, SYTL5, EMILIN3, PATE2, ATG4C, CCT4, KAT7, POU3F2, WDR20, DAO, RNF222, ZNF174, FHIT, PCDH17, MRGPRX1, ZNF395, PTAFR, CFAP58, KCNG3, FOXD3,
SATB1, GLB1L, KRT32, BACE1, IQCF5, RUSF1, RNF215, NODAL, TOM1L2, AOPEP, SLC41A3, UBE2L3, AANAT, CNEP1R1, KRT17, TSSC4, ARL5B, LGALS4, AOC2, DDRGK1, IL20RA, RAMP2, IGFBP1, PIP4P2, KIF23,
PDPN, RHAG, PLCXD2, LMAN1L, UNCX, HOXB3, PGM1, LETMD1, FYTTD1, IFI16, HUWE1, ENTPD8, CCDC116, BEGAIN, NCAPG, LHX1, LHFPL3, GFER, SLC6A2, TRMT112, HOXA3, ADGRF1, ZFAND2B, POMGNT2, GORASP2,
YIF1A, HMGCLL1, CLINT1, POLDIP2, PNRC2, A2M, LRFN3, TTC7A, AKAP6, PIGT, HOXB6, PDLIM7, ETNK2, PPFIBP2, MAB21L2, PCYOX1L, RBMS3, EGFL8, SULT6B1, ABCC4, CORO2A, BPIFB2, NAT8, SPINT4, PROKR2,
PTGDR2, ETNK1, SLC25A46, PLK3, ANKUB1, LAYN, SF3A1, PCSK7, SMARCA2, DPYSL5, COPA, TYMP, KAT6A, CRMP1, SPACA7, ZMIZ1, STRN3, MS4A3, YJU2B, PNMA8B, UHMK1, SLC25A29, NPFF, PKD1L1, KLF1,
TBC1D21, P2RY14, FOXO4, CDA, ANTKMT, NMU, ADAM9, TRPV2, ANKRD55, OR51I2, TRABD, TM9SF2, ITGB1, B4GALT2, CD19, GEMIN4, SLC35G2, WDR77, NXPH1, ZNRD2, SMARCAL1, ZIC3, RECQL5, HACD1, ALOX12,
NRN1L, RERG, ST8SIA3, SMYD3, ITPK1, BICD1, UXT, CEP170B, PROS1, SPATA32, DMXL1, RTCB, PYGM, LIG3, OR4N5, NRP2, MAPK11, CPA4, TMEM106A, ARHGEF17, GRB2, IFNE, NTN3, KLF6, ZBTB42,
RPL7A, STK17B, MINAR2, PSMA6, CDH15, H3C8, HSPB6, ZKSCAN1, NUDT15, CEP57, GNG10, TM7SF2, ADRA2B, URM1, TINAG, PEG3, C2orf42, SYTL3, YTHDC2, PTCRA, DCUN1D5, DENND2C, FBXL17, ID1, DDX11,
LGALS1, MAD2L1, BSDC1, ARHGEF16, BCAP31, SYNJ2BP, ENPP1, PPP2R3C, MED19, SGCZ, MAVS, TST, HOXC9, LCN10, PPFIA1, GRAMD2A, POLR1C, BRD10, SELP, EHD4, MROH9, CNDP1, ZBTB46, RASA1, NYNRIN,
PIGO, LIPI, SFXN4, B4GALT3, LRRC8A, AWAT1, PRKAA1, GLRB, RSPO1, DNAH1, PCLAF, MET, COL20A1, PEAR1, OPHN1, PPP2R1B, MRTFA, XIRP2, EPB41L1, ART5, KHSRP, QRFPR, OTOL1, VAMP4, PRKRA,
CCT6A, WDR73, FDPS, RBBP5, SUCLG1, FIBCD1, OR13D1, LTA4H, PGRMC1, APMAP, AURKC, DYNLT2B, LCN9, PQBP1, PNMA3, SLC4A8, HERPUD1, TXNDC9, COMMD8, USP36, SLC9D1, MIMS1, ARID5A, EIF3F, TNFSF8,
SAMD10, CWC25, PACSIN3, USP14, SLC13A2, SCFD1, DAPK3, STAT1, GAL, SPRR1A, ATP6V1H, HS1BP3, POLR2M, DCSTAMP, PSENEN, SPATC1L, CFAP96, TNFRSF14, PELO, ATF4, ATP7A, HGS, TXNRD1, RUVBL1, TMEM60,
CCDC15, REX1BD, EXOSC5, TBC1D9B, EPHB4, PTCHD3, SLC8A3, ERP29, CYP2U1, SENP7

Low expression (444):
POGLUT2, HOOK2, CA4, FAM20B, FKBP1A, DHRS11, COMMD3, MTX1, ZNF473, FAM110A, SPRED1, CD86, NTMT1, VMAC, TUBG2, CNOT6L, UPB1, NUP88, EDF1, REXO2, TMEM168, EMC3, GLB1L2, PHAF1, ZNF169,
MLYCD, ERC2, TEX13A, MMP12, ANXA13, NONO, AKAP14, ACOXL, SSR3, ERCC3, NUDC, PRKRIP1, RABEPK, MMADHC, STIM1, ZNF644, GNL3, TRMT10C, CORO1B, C17orf58, AUP1, NABP2, HHIPL2, EXOSC7, KMT5C,
RPL13, UBE2H, DNAJB11, PLCL2, DARS2, ELP2, MTERF4, ZSWIM1, CCDC198, RRP7A, HGFAC, MELTF, CPLX4, AIRIM, NDUFAF4, UBL7, SCLY, TBPL1, LUC7L, MRPS16, MPG, BSPRY, RPUSD1, TAF3, RILPL2,
DAP3, SACK1G, BLOC1S3, ABRAXAS1, WDR74, CCL21, YIPF5, PROKR1, NXT1, BTBD6, SRRT, CILK1, GAST, DDX39B, ACP2, CARS1, GFM2, CTSA, STAMBP, CAAP1, NOP16, KTI12, VILL, PKM, HRAS,
CDC42EP1, APPBP2, KANSL1, AMBN, RNF180, FAM167B, CXXC1, SYS1, GAMT, MPDU1, GTF2H1, WDR26, MPRIP, LTV1, CREB3, ZMYND11, CNOT10, MSX2, TXNL4A, CCDC110, FAHD1, CORT, SH3RF2, IFIT1B, RIOK2,
FAM110B, ATAD1, NCK2, GIN1, NAB1, SYTL4, IGF2BP1, MRPL16, EPHA5, SUGP2, CDK12, POLE3, MIOX, SND1, LDHC, ACSS1, N4BP2L2, PNOC, NCBP3, TRAFD1, RITA1, PTEN, GATA5, SH3GL2, PRR12,
ZNF608, FBXO45, CHMP7, FAM180A, ARHGEF18, SLC25A41, PAFAH1B2, BORCS7, ZNF408, PSMA1, ZNF14, CORO1A, RAB24, KIAA1191, BNIP2, ZNF287, KLHL20, ZCCHC9, GTF2F2, COQ10B, ZSCAN20, AREG, IP6K3, ARMC7, FANCE,
GGT7, CTSF, ZFYVE1, DENND1C, ARMCX2, LTB4R, ISCA1, TERT, MED29, NANP, TMEM174, GAL3ST1, RNASEK, HNRNPDL, DDX24, BPTF, AAMP, HBS1L, SAV1, KRIT1, MYG1, FHIP2B, IDO2, GRAMD1A, ST6GAL2,
CLIC3, PRPF19, GAREM1, VSIG4, EDARADD, TAF6L, COL13A1, USP24, LMBRD1, DNASE2B, IRF5, ZFAND6, R3HDM2, CCAR2, NECAP1, SETD3, ZNF275, MICOS13, VPS53, TRPT1, FANCI, DCAKD, COMT, C15orf40, IKBIP,
ZNF410, VTI1B, AKAP10, FBXL20, ALAS1, SPTLC1, MDFI, CMKLR2, CDHR5, C9orf78, NME3, LEMD2, POLR1G, MRPS17, RNF122, MCCC2, TMEM132A, SELL, FLCN, RNASE12, BOD1, WFIKKN2, SPP2, IPO11, COG2,
FBLIM1, MNS1, PHF14, ACTG1, ALKBH8, SQOR, RNF113A, MPLKIP, BZW1, BLK, FABP3, AGXT, MRPS31, CERT1, ETV2, TARS1, MCPH1, SLC15A2, MAU2, MED13L, TLCD4, ATP6V0D1, IK, MYF6, GNL2,
RAB27A, SBNO2, WDR48, BCL2L13, PLPPR5, CTDSPL2, MAPKAP1, VPS45, C6orf47, PROZ, SGCE, H2AC25, EPN2, KCNK16, GLE1, EIF4E3, PDC, SIMC1, CR2, ALDH3A2, RANBP9, GIT2, GNB1, SNRNP70, TGM4,
SLAMF6, PHYHIPL, TTC21A, SMARCD1, NUDT3, IGSF3, TMBIM6, ECHDC1, CNOT4, RCE1, NMD3, EDC4, PUM3, XXYLT1, SLC38A7, B3GNT3, KIF15, LMBR1, RBM8A, BTF3L4, NOL9, CAP1, SELENOS, PM20D1, RBM17,
BRK1, C6orf62, APIP, POC1A, TM9SF1, ELL, ZPR1, TDRD3, SLC1A5, RRS1, NUDT2, PFDN2, MRPL12, SLC16A12, TMEM209, HSD3B2, RNF208, LHFPL6, CCDC77, RPE, CGAS, EPS8L2, EIF3B, PALM, KCNK10,
UBE2M, SIGLECL1, SUZ12, BROX, WDR55, FGD2, KCNU1, RMND1, EDN2, ATG10, TAF4, ATP1B1, RAD51B, TMEM161B, FBXO43, LACTB2, LENG9, ARMCX1, RNF43, IQGAP3, REEP3, DGKK, CENPT, TBC1D10B, GPS2,
KBTBD4, OSBPL2, TRIR, SERPINA6, SNX12, RPS15, ADRA2C, C11orf24, AAR2, RREB1, GSTM5, DHX33, NUDT1, CEP15, SMPD2, CXCL17, AEBP2, PDE6B, HEATR1, DGAT2, PARVG, PIK3R6, HAUS7, CYP1A2, CD5,
TMPRSS11D, NPC2, MED27, RUNDC3B, PLA2G4E, KDM4B, CCDC22, POLE2, UBE2D3, COG4, RPA3, SIKE1, PIR, BTBD2, SS18L2, SERPINA1, ACAA2, MCOLN2, AGFG1, F2, RNF145, DNAAF5, EBI3, MATR3, FETUB,
HSF5, SHMT1, P4HA2, MCRIP1, GPS1, CHPF2, PPP1R3C, UPP2, ICAM4, STRIP1, TSPYL1, RBM11, DPAGT1, TRIM40, GSK3B, KLHL40, KIF6, BRIP1, FUCA1
